Organism: Rattus norvegicus
Source: Gene Ontology annotations
Aspect: molecular function
Evidence codes: IEA electronic annotation

Genes annotated directly (2):
- Agxt (alanine--glyoxylate aminotransferase): enables, IEA
- Agxt2 (alanine-glyoxylate aminotransferase 2): enables, IEA

Further genes annotated to more specific terms (3):
- Gpt (glutamic--pyruvic transaminase)
- Gpt2 (glutamic--pyruvic transaminase 2)
- Mgat4a (alpha-1,3-mannosyl-glycoprotein 4-beta-N-acetylglucosaminyltransferase A)

GO term: L-alanine:oxo-acid transaminase activity
Catalysis of the reaction: L-alanine + a 2-oxocarboxylate = an L-alpha-amino acid + pyruvate.
Identifier: GO:0047635
Synonyms: alanine-oxo-acid aminotransferase activity
Parent terms: is a amino acid transaminase activity
Child terms with annotated genes: L-alanine:2-oxoglutarate transaminase activity (2); L-serine:pyruvate transaminase activity (1); L-alanine:glyoxylate transaminase activity (3)
